Organism: Homo sapiens
Source: Enrichr library Rummagene transcription factors
Set type: gene sets mined from supplementary tables of open-access papers
Resource: https://rummagene.com/

Genes (69):
EPPK1, DOK7, PLBD2, LRRC10, CEBPG, ATIC, PHLDB1, IGFBP5, PKLR, FBXL14, GPD1, DNAJC18, TPTEP2-CSNK1E, HSPB8, CREB3L1, KANSL3, CNTFR, PPARGC1B, ATP6V0A1, ATP2A1, S1PR1, DCHS1, CSNK1E, PEX11B, USP14,
IVD, LNPEP, PLCG1, RXRA, KLHL21, CPT2, TBC1D16, FBXW5, CNTN5, FBLN1, TNFAIP1, NKAIN1, DTX2, PACSIN2, ADD1, RAD21, SGCG, SNRNP70, IER5, SQSTM1, GNPAT, SEMA6B, HDAC11, HSD17B10, CDS1,
TGFB2, RAPGEF2, HMGCS2, ANKH, RNF14, MAPK1IP1L, PGAP2, TMOD1, RAMP2, TTC7A, RPL8, CCNL1, CCNG1, FGF18, SUCLG2, SKP1, NFIA, SGK1, AP4S1

Gene list: PMC10281040-mmc1.pdf-6-ENSG00000118922 KLF12
Study: PMC10281040
